Organism: Rattus norvegicus
Source: Rat Genome Database disease ontology annotations
Further genes annotated only to more specific terms: 437
Evidence codes: IEP expression pattern; ISO sequence orthology

Genes annotated directly (12):
- Unc45b (unc-45 myosin chaperone B): ISO from CTD PMID:17189627
- Bche (butyrylcholinesterase): ISO from CTD PMID:1218179
- Pygm (glycogen phosphorylase, muscle associated): IEP PMID:8769807
- Trpm7 (transient receptor potential cation channel, subfamily M, member 7): ISO from CTD PMID:24291744
- Mog (myelin oligodendrocyte glycoprotein): ISO from CTD PMID:23547115
- Atp7a (ATPase copper transporting alpha): ISO from CTD PMID:22815746
- Sod1 (superoxide dismutase 1): ISO from CTD PMID:29434186
- Ins2 (insulin 2): ISO from CTD PMID:7433326
- App (amyloid beta precursor protein): ISO from CTD PMID:16122394
- Chrnd (cholinergic receptor nicotinic delta subunit): ISO from CTD PMID:18694773
- Sirt1 (sirtuin 1): ISO from CTD PMID:23547115
- Parp1 (poly (ADP-ribose) polymerase 1): ISO from CTD PMID:15696051

Disease: Paralysis
A general term most often used to describe severe or complete loss of muscle strength due to motor system disease from the level of the cerebral cortex to the muscle fiber. This term may also occasionally refer to a loss of sensory function. (From Adams et al., Principles of Neurology, 6th ed, p45)
Identifier: DOID:9005246
Synonyms: Palsies; Palsy; Paralyses; Plegia; Plegias; Todd's Paralysis
Parent terms: is a Neurologic Manifestations
Child terms with annotated genes: hemiplegia (17); gastroparesis (16); quadriplegia (20); facial paralysis (17); ophthalmoplegia (71); paraplegia (319); Respiratory Paralysis (1); Vocal Cord Paralysis (18); ARTHROGRYPOSIS, PERTHES DISEASE, AND UPWARD GAZE PALSY (1)
